# Spinocerebellar ataxia type 14

Organism: Homo sapiens
Source: Orphanet rare diseases and associated genes

Spinocerebellar ataxia type 14 (SCA14) is a rare mild subtype of type I autosomal dominant cerebellar ataxia (ADCA type I). It is characterized by slowly progressive ataxia, dysarthria and nystagmus.

Associated genes (1):
- PRKCG (protein kinase C gamma): disease-causing germline mutation(s)

Identifier: ORPHA:98763
Parent terms: is a Autosomal dominant cerebellar ataxia type I; is a Rare syndromic intellectual disability without multiple congenital anomalies/dysmorphic syndrome
